# positive regulation of neural retina development

Organism: Gallus gallus
Source: Gene Ontology annotations
Aspect: biological process
Evidence codes: IMP mutant phenotype

Any process that increases the rate, frequency, or extent of neural retina development, the progression of the neural retina over time from its initial formation to the mature structure. The neural retina is the part of the retina that contains neurons and photoreceptor cells.

Genes annotated directly (1):
- SHH (sonic hedgehog): involved in, IMP PMID:11336495

Identifier: GO:0061075
Parent terms: is a regulation of neural retina development; is a positive regulation of retina development in camera-type eye
Regulates: positively regulates neural retina development
